Gene set: 5-iodo-3-((3,5-dibromo-4-hydroxyphenyl)methylene)-2-indolinone
Species: Homo sapiens
Database: Harmonizome dataset CTD Gene-Chemical Interactions
Link: http://ctdbase.org/detail.go?type=chem&acc=C489251
Set type: chemical
Association: gene-chemical associations by manual literature curation
Measurement: association by literature curation

Genes (9):
- TH (tyrosine hydroxylase)
- STS (steroid sulfatase)
- MAP2K2 (mitogen-activated protein kinase kinase 2)
- MAP2K1 (mitogen-activated protein kinase kinase 1)
- CHRNA5 (cholinergic receptor nicotinic alpha 5 subunit)
- MAPK1 (mitogen-activated protein kinase 1)
- MAPK3 (mitogen-activated protein kinase 3)
- EDNRA (endothelin receptor type A)
- GATA2 (GATA binding protein 2)
